Cell type: Trophoblast progenitor cells
Species: Homo sapiens
Database: PanglaoDB
Organ: Embryo
Germ layer: Zygote

Canonical markers (3):
- FOXO4 (forkhead box O4)
- ISG20 (interferon stimulated exonuclease gene 20)
- TFAP2C (transcription factor AP-2 gamma)
